Disease: autosomal recessive nonsyndromic deafness 35
Species: Drosophila melanogaster
Database: Alliance of Genome Resources disease annotations
Description: An autosomal recessive nonsyndromic deafness that is characterized severe to profound hearing loss and has material basis in mutation in the ESRRB gene on chromosome 14q24.
Identifier: DOID:0110493
Synonyms: autosomal recessive deafness 35; AUTOSOMAL RECESSIVE NONSYNDROMIC HEARING LOSS 35; DFNB35; ESRRB-RELATED CONDITION; ESRRB-RELATED DISORDERS
Parent terms: is a autosomal recessive nonsyndromic deafness
Evidence codes: IEA electronic annotation

Associated genes (1):
- ERR (estrogen-related receptor): implicated via orthology, IEA based on ESRRB (Hsa)
